positive regulation of RNA export from nucleus
Macaca mulatta, Gene Ontology annotations

Any process that activates or increases the frequency, rate or extent of directed movement of RNA from the nucleus into the cytoplasm.

Identifier: GO:0046833
Synonyms: positive regulation of RNA export from cell nucleus; positive regulation of RNA export out of nucleus; positive regulation of RNA transport from nucleus to cytoplasm; positive regulation of RNA-nucleus export; up regulation of RNA export from nucleus; up-regulation of RNA export from nucleus
Parent terms: is a positive regulation of nucleobase-containing compound transport; is a positive regulation of nucleocytoplasmic transport; is a regulation of RNA export from nucleus
Regulates: positively regulates RNA export from nucleus
Aspect: biological process
Evidence codes: IEA electronic annotation

Genes annotated directly (3):
- CPSF6 (cleavage and polyadenylation specific factor 6): involved in, IEA
- DHX9 (DExH-box helicase 9): involved in, IEA
- KHDRBS1 (KH RNA binding domain containing, signal transduction associated 1): involved in, IEA
